# AV-101

Organism: Homo sapiens
Source: Harmonizome dataset DGIdb Drug Targets 2026
Set type: drug
Association: protein-drug associations by data aggregation and curation
Measurement: association by data aggregation

Genes (7):
GRIN3B GRIN3A GRIN1 GRIN2D GRIN2C GRIN2A GRIN2B

Link: https://dgidb.org/results?searchType=drug&searchTerms=AV-101
